microtubule organizing center
Aspergillus nidulans FGSC A4, Gene Ontology annotations

An intracellular structure that can catalyze gamma-tubulin-dependent microtubule nucleation and that can anchor microtubules by interacting with their minus ends, plus ends or sides.

Identifier: GO:0005815
Synonyms: microtubule organising centre; MTOC
Parent terms: is a cellular anatomical structure; part of microtubule cytoskeleton
Child terms with annotated genes: equatorial microtubule organizing center (3); gamma-tubulin complex (7); spindle pole body (52); interphase microtubule organizing center (3)
Aspect: cellular component
Evidence codes: IBA biological aspect of ancestor; IDA direct assay; IEA electronic annotation

Genes annotated directly (1):
- mipA: located in, IDA PMID:20348383

Genes annotated directly: located in, IEA (8):
ANIA_05873 ANIA_03062 ANIA_02176 ANIA_01005 ANIA_04867 ANIA_10225 apsB ANIA_08120

Genes annotated directly: is active in, IBA (11):
- ANIA_07544 (putative arsenite resistance protein Ars2)
- ANIA_05126 (protein HookA)
- ANIA_01432 (putative G-patch domain protein)
- eb1 (microtubule-binding protein BIM1)
- ANIA_10137 (WD40 repeat domain-containing protein)
- ANIA_10322 (putative Rad51 family DNA repair protein)
- nimE (B-type cyclin nimE)
- ANIA_02137 (cyclin family protein)
- stu1
- ANIA_02247 (uncharacterized protein)
- klpA

Further genes annotated to more specific terms (45):
- alpA (protein alpA)
- AN1361
- ANIA_00281 (protein bubA)
- ANIA_00655 (protein sepM)
- ANIA_01398 (DASH complex subunit DAD2)
- ANIA_01545 (protein phosphatase 2A regulatory subunit CDC55)
- ANIA_02101 (protein migA)
- ANIA_02459 (protein sepK)
- ANIA_02511 (spindle checkpoint protein MAD2)
- ANIA_02686 (DASH complex subunit DAD1)
- ANIA_02773 (protein nup37)
- ANIA_02927 (serine/threonine/tyrosine protein kinase MPS1)
- ANIA_02965 (protein cdhA)
- ANIA_03213 (protein bnfA)
- ANIA_03710 (DASH complex subunit DAM1)
- ANIA_04085 (protein phosphatase 2A structural subunit TPD3)
- ANIA_04417 (protein ndc1)
- ANIA_04563 (serine/threonine protein kinase ckiA)
- ANIA_04596 (protein elys)
- ANIA_04664 (protein nudN)
- ANIA_05735 (uncharacterized protein)
- ANIA_06288 (protein mobA)
- ANIA_06323 (protein nudM)
- ANIA_06914 (EF-hand superfamily Ca2+-modulated protein)
- ANIA_07206 (Ras family GTPase TEM1)
- ANIA_08244 (protein snaD)
- ANIA_08751 (serine/threonine-protein kinase sidB)
- ANIA_09302 (protein ffkK)
- ANIA_09413 (protein byrA)
- ANIA_09467 (protein phosphatase 2A regulatory subunit RTS1)
- ANIA_11166 (uncharacterized protein)
- bimB
- bimG
- camA
- cdc31 (centrin)
- cdcA (phosphoprotein phosphatase CDC14)
- hymA (Mo25 family protein hymA)
- kipA (protein kipA)
- nimA
- nimX (cyclin-dependent serine/threonine-protein kinase nimX)
- nudC (protein nudC)
- nudF (dynein regulator nudF)
- nudG (dynein light chain nudG)
- plkA (protein plkA)
- spc24
